Compound: PF-05089771
Species: Homo sapiens
Database: Probes & Drugs

Targets (12):
- CYP2C9 (cytochrome P450 family 2 subfamily C member 9): biochemical pActivity 6.52
- SCN1A (sodium voltage-gated channel alpha subunit 1): cellular pActivity 6.12
- SCN1B (sodium voltage-gated channel beta subunit 1): cellular pActivity 7.89
- SCN2A (sodium voltage-gated channel alpha subunit 2): cellular pActivity 6.94
- SCN2B (sodium voltage-gated channel beta subunit 2): cellular pActivity 7.89
- SCN3A (sodium voltage-gated channel alpha subunit 3): cellular pActivity 4.96
- SCN4A (sodium voltage-gated channel alpha subunit 4): cellular pActivity 5.0
- SCN5A (sodium voltage-gated channel alpha subunit 5): cellular pActivity 6.28
- SCN7A (sodium voltage-gated channel alpha subunit 7): cellular pActivity 7.96
- SCN8A (sodium voltage-gated channel alpha subunit 8): cellular pActivity 6.78
- SCN9A (sodium voltage-gated channel alpha subunit 9): blocker; biochemical pActivity 7.72; cellular pActivity 7.74; drug target
- SLC22A12 (solute carrier family 22 member 12): inhibitor; cellular pActivity 5.46
